GO term: positive regulation of hydrogen sulfide biosynthetic process
Species: Sus scrofa
Database: Gene Ontology annotations
Description: Any process that activates or increases the frequency, rate or extent of hydrogen sulfide biosynthetic process.
Identifier: GO:1904828
Synonyms: positive regulation of hydrogen sulfide anabolism; positive regulation of hydrogen sulfide biosynthesis; positive regulation of hydrogen sulfide formation; positive regulation of hydrogen sulfide synthesis; positive regulation of hydrogen sulphide biosynthesis; positive regulation of hydrogen sulphide biosynthetic process
Parent terms: is a positive regulation of biosynthetic process; is a regulation of hydrogen sulfide biosynthetic process
Regulates: positively regulates hydrogen sulfide biosynthetic process
Aspect: biological process
Evidence codes: IEA electronic annotation

Genes annotated directly (1):
- SP1 (Sp1 transcription factor): involved in, IEA
